Organism: Homo sapiens
Source: Enrichr library PheWeb 2019
Set type: genes mapped to variants associated with a trait
Resource: http://pheweb.sph.umich.edu/

Genes (29):
AC016251.1, ADAMTSL1, AFG1L, ARHGAP23, CALM2, CAVIN4, CBFB, CES4A, EYA1, FAM193A, GTF2A1, HSF4, ITGA6, KCTD19, LRRC36, MATCAP1, NOL3, PDP2, PHAF1, RNF4, SNX29, SVEP1, TDRD3, TMEM196, TPPP3,
TRADD, TRPM3, UGCG, XIRP2

Gene set: Malignant neoplasm of liver, primary
